Disease: chronic rhinosinusitis with nasal polyps
Species: Rattus norvegicus
Database: Rat Genome Database disease ontology annotations
Description: This is a type of chronic rhinosinusitis that is characterized by the presence of nasal polyps.
Identifier: DOID:9007575
Synonyms: CRSwNP
Parent terms: is a Chronic Rhinosinusitis
Evidence codes: ISO sequence orthology

Genes annotated directly (21):
- Glcci1 (glucocorticoid induced 1): treatment, ISO PMID:30256538
- Ptgds (prostaglandin D2 synthase): treatment, ISO PMID:23751068
- Ltc4s (leukotriene C4 synthase): treatment, ISO PMID:23751068
- Il4 (interleukin 4): treatment, ISO PMID:23751068
- Il17f (interleukin 17F): ISO PMID:29311948
- Prdx6 (peroxiredoxin 6): ISO PMID:23136082
- Tlr7 (toll-like receptor 7): ISO PMID:26518209
- Tlr8 (toll-like receptor 8): ISO PMID:26518209
- Prnp (prion protein): ISO PMID:23136082
- Oxr1 (oxidation resistance 1): ISO PMID:23136082
- Il22 (interleukin 22): ISO PMID:29311948
- Alox5 (arachidonate 5-lipoxygenase): treatment, ISO PMID:23751068
- Tlr5 (toll-like receptor 5): ISO PMID:26518209
- Cyp24a1 (cytochrome P450, family 24, subfamily a, polypeptide 1): ISO PMID:27618536
- Il5 (interleukin 5): treatment, ISO PMID:23751068
- Tlr9 (toll-like receptor 9): ISO PMID:26518209
- Tlr6 (toll-like receptor 6): ISO PMID:26518209
- Il17a (interleukin 17A): ISO PMID:29311948
- Il21 (interleukin 21): ISO PMID:29311948
- Ptgs2 (prostaglandin-endoperoxide synthase 2): treatment, ISO PMID:23751068
- Spink5 (serine peptidase inhibitor, Kazal type 5): ISO PMID:18588753; ISO PMID:22570283
